Set3 complex
Danio rerio, Gene Ontology annotations

A histone deacetylase complex that is involved in transcriptional regulation. In S. cerevisiae, this complex consists of Set3p, Snt1p, Hos4p, Sif2p, Cpr1p, Hos2p, and Hst1p.

Identifier: GO:0034967
Synonyms: HDAC3 complex; SET3C
Parent terms: is a histone deacetylase complex; part of nuclear chromosome; part of chromatin
Aspect: cellular component
Evidence codes: IBA biological aspect of ancestor

Genes annotated directly (2):
- kmt2e (lysine methyltransferase 2E): part of, IBA
- setd5 (SET domain containing 5): part of, IBA
